# abnormal vomeronasal sensory neuron morphology

Organism: Mus musculus
Source: Mouse Genome Informatics, Mammalian Phenotype annotations of single-gene genotypes

any structural anomaly of chemosensitive cells that innervate the vomernasal organ epithelium and are responsible for receiving and transmitting pheromone signals

Genes whose perturbation gives this phenotype (5):
- Fezf2 (Fez family zinc finger 2): Fezf2<tm1Skm>/Fezf2<tm1Skm> PMID:21452247
- Gng8 (guanine nucleotide binding protein (G protein), gamma 8): Gng8<tm1(tTA)Rtir>/Gng8<tm1(tTA)Rtir> PMID:23836683
- Kirrel3 (kirre like nephrin family adhesion molecule 3): Kirrel3<tm1.1Jfcl>/Kirrel3<tm1.1Jfcl> PMID:23637329
- Nrp2 (neuropilin 2): Nrp2<tm1.2Mom>/Nrp2<tm1.2Mom> PMID:12019322
- Vmn2r1 (vomeronasal 2, receptor 1): Vmn2r1<tm1Mom>/Vmn2r1<tm1Mom> PMID:29465786; Vmn2r1<tm2Mom>/Vmn2r1<tm2Mom> PMID:29465786

Identifier: MP:0011679
Parent terms: is a abnormal chemoreceptor morphology; is a abnormal vomeronasal organ morphology
